PMC12754469-ab-25-0159-Supplementary-1.pdf-11-TEAD3_TEAD3
Homo sapiens, Harmonizome dataset Rummagene Transcription Factor Associations 2026

Study: PMC12754469
Set type: transcription factor
Association: gene-transcription factor associations from automated text-mining of biomedical literature
Measurement: association by text-mining

Genes (39):
P4HA3 PI15 SMOX SPTB COL1A2 GPR179 SYPL2 TFRC RYR2 PLCH2 UPB1 GDF10 ADAMTS7 FHAD1 ATP1A1 FBLIM1 LZTS2 CFAP206 PDSS1 OIT3 GRM8 COL24A1 NRP2 TACR1 MAF
VIL1 MAP2K3 SLC25A34 ALDH6A1 SRF ACACB SRCIN1 CS SSTR2 CDH17 SNTA1 NINJ2 FMN2 LRRC4C
